ZMYND19
Homo sapiens, Enrichr library BioPlex 2017

Set type: proteins that physically interact with the named protein or belong to its complex
Resource: http://bioplex.hms.harvard.edu/

Genes (23):
TIGD5, MRPL4, NFATC1, IKZF1, PIGT, INSL6, PRG2, BMP1, PRG3, CDK5RAP1, CCDC183, RMND5A, SUCLA2, TMEM70, MRPS30, GABRA6, NEU4, GLIPR1L2, CCDC120, TLE4, KRABD3, NDUFS6, CRIPTO
